nucleobase-containing small molecule catabolic process
Gallus gallus, Gene Ontology annotations

The chemical reactions and pathways resulting in the breakdown of a nucleobase-containing small molecule: a nucleobase, a nucleoside, or a nucleotide.

Identifier: GO:0034656
Synonyms: nucleobase, nucleoside and nucleotide breakdown; nucleobase, nucleoside and nucleotide catabolism; nucleobase, nucleoside and nucleotide degradation
Parent terms: is a nucleobase-containing compound catabolic process; is a small molecule catabolic process; is a nucleobase-containing small molecule metabolic process
Child terms with annotated genes: nucleoside catabolic process (10)
Aspect: biological process
Evidence codes: IEA electronic annotation

Genes annotated directly (2):
- ENTPD4 (ectonucleoside triphosphate diphosphohydrolase 4): involved in, IEA
- ENTPD7 (ectonucleoside triphosphate diphosphohydrolase 7): involved in, IEA

Further genes annotated to more specific terms (10):
- XDH (xanthine dehydrogenase)
- UPP1 (uridine phosphorylase 1)
- PNP (purine nucleoside phosphorylase)
- CECR1 (cat eye syndrome chromosome region, candidate 1)
- UPP2 (uridine phosphorylase 2)
- NUDT1 (nudix hydrolase 1)
- CDA (cytidine deaminase)
- UPB1 (beta-ureidopropionase 1)
- ADA (adenosine deaminase)
- ADAL (adenosine deaminase like)
